Organism: Homo sapiens
Source: Gene Ontology annotations
Aspect: cellular component
Evidence codes: IBA biological aspect of ancestor; IDA direct assay; IEA electronic annotation; IPI physical interaction; ISS sequence or structural similarity; NAS non-traceable author statement

Genes annotated directly (23):
- ESRRB (estrogen related receptor beta): colocalizes with, ISS
- INTS1: part of, IDA PMID:16239144; IDA PMID:29471365; NAS PMID:33548203; IDA PMID:36920904; 4 more
- INTS10: part of, IDA PMID:16239144; IDA PMID:32647223; IDA PMID:33548203; NAS PMID:33548203; 6 more
- INTS11: part of, IDA PMID:16239144; IDA PMID:29471365; IDA PMID:32697989; IDA PMID:33548203; 6 more
- INTS12: part of, IDA PMID:16239144; NAS PMID:33548203; IDA PMID:36920904; IPI PMID:38570683; 3 more
- INTS13: part of, IDA PMID:32647223; IDA PMID:33548203; NAS PMID:33548203; IDA PMID:36920904; 5 more
- INTS14: part of, IDA PMID:32647223; IDA PMID:33548203; NAS PMID:33548203; IDA PMID:36920904; 5 more
- INTS15: part of, NAS PMID:33548203; IDA (part of nucleus) PMID:33973408; IDA PMID:36920904; IPI PMID:38570683; 3 more
- INTS2: part of, IDA PMID:16239144; NAS PMID:33548203; IDA PMID:36920904; IPI PMID:38570683; 3 more
- INTS3: part of, IDA PMID:16239144; IDA PMID:29471365; NAS PMID:33548203; IDA PMID:36920904; 2 more
- INTS4: part of, IDA PMID:16239144; IDA PMID:29471365; IDA PMID:33548203; NAS PMID:33548203; 5 more
- INTS5: part of, IDA PMID:16239144; IDA PMID:33548203; NAS PMID:33548203; IDA PMID:36920904; 4 more
- INTS6: part of, IDA PMID:16239144; NAS PMID:33548203; IDA PMID:36920904; IPI PMID:38570683; 2 more
- INTS6L: part of, IBA
- INTS7: part of, IDA PMID:16239144; IDA PMID:29471365; NAS PMID:33548203; IDA PMID:36920904; 4 more
- INTS8: part of, IDA PMID:16239144; IDA PMID:33548203; NAS PMID:33548203; IDA PMID:36920904; 3 more
- INTS9: part of, IDA PMID:16239144; IDA PMID:29471365; IDA PMID:33548203; NAS PMID:33548203; 6 more
- NIPBL (NIPBL cohesin loading factor): part of, ISS; IEA
- PPP2CA (protein phosphatase 2 catalytic subunit alpha): part of, IPI PMID:38570683
- PPP2R1A (protein phosphatase 2 scaffold subunit Aalpha): part of, IPI PMID:38570683
- SAGE1 (sarcoma antigen 1): part of, IBA
- SAGE2P (sarcoma antigen 2, pseudogene): part of, IBA
- SEM1 (SEM1 26S proteasome subunit): part of, IDA PMID:16239144

GO term: integrator complex
A protein complex that stably associates with the C-terminus of RNA polymerase II and mediates 3'-end processing of small nuclear RNAs generated by RNA polymerase II.
Identifier: GO:0032039
Parent terms: is a nuclear protein-containing complex
